Organism: Homo sapiens
Source: GenCC gene-disease validity submissions

Genes (8):
- DPP9 (dipeptidyl peptidase 9): strong (autosomal dominant, PanelApp Australia) PMID:36112693 PMID:37544411
- FGL2 (fibrinogen like 2): moderate (autosomal recessive, PanelApp Australia) PMID:36243222
- GIMAP6 (GTPase, IMAP family member 6): strong (autosomal recessive, PanelApp Australia) PMID:33328581 PMID:35551368
- IL36RN (interleukin 36 receptor antagonist): strong (semidominant, PanelApp Australia) PMID:21839423 PMID:21848462
- PMVK (phosphomevalonate kinase): limited (autosomal recessive, Ambry Genetics); moderate (autosomal recessive, PanelApp Australia) PMID:26202976 PMID:36410683
- PSTPIP1 (proline-serine-threonine phosphatase interacting protein 1): moderate (autosomal dominant, Ambry Genetics)
- PTPN1 (protein tyrosine phosphatase non-receptor type 1): limited (autosomal dominant, Ambry Genetics)
- UNC93B1 (unc-93B1 regulator of TLR signaling): strong (autosomal dominant, PanelApp Australia) PMID:16973841 PMID:29768176

Disease: autoinflammatory syndrome
Identifier: MONDO:0019751
